# BENZTROPINE MESYLATE

Organism: Homo sapiens
Source: DSigDB
Evidence: PubChem bioassay activity

Targets (9):
- DRD2 (dopamine receptor D2)
- CHRM5 (cholinergic receptor muscarinic 5)
- CYP2D6 (cytochrome P450 family 2 subfamily D member 6 (gene/pseudogene)): Potency 1.2589 uM; Potency 1.9953 uM
- TDP1 (tyrosyl-DNA phosphodiesterase 1): Potency 6.6838 uM
- RGS4 (regulator of G protein signaling 4)
- KCNH2 (potassium voltage-gated channel subfamily H member 2): Potency 1.0 uM
- PTGER2 (prostaglandin E receptor 2)
- CHRM4 (cholinergic receptor muscarinic 4)
- CHRM1 (cholinergic receptor muscarinic 1)
